GO term: amino-acid racemase activity
Species: Nakaseomyces glabratus CBS 138
Database: Gene Ontology annotations
Description: Catalysis of the reaction: an L-amino acid = a D-amino acid.
Identifier: GO:0047661
Parent terms: is a racemase and epimerase activity, acting on amino acids and derivatives
Aspect: molecular function
Evidence codes: IEA electronic annotation

Genes annotated directly (1):
- CAGL0D01210g: enables, IEA
